Gene set: TG(22:2(13Z,16Z)/22:0/22:5(7Z,10Z,13Z,16Z,19Z))
Species: Homo sapiens
Database: Harmonizome dataset HMDB Metabolites of Enzymes
Link: http://www.hmdb.ca/metabolites/HMDB54398
Set type: metabolite
Association: protein-metabolite associations by manual literature curation
Measurement: association by literature curation

Genes (34):
- P4HB (prolyl 4-hydroxylase subunit beta)
- MGLL (monoglyceride lipase)
- PNLIPRP2 (pancreatic lipase related protein 2 (gene/pseudogene))
- LIPA (lipase A, lysosomal acid type)
- APOE (apolipoprotein E)
- CPT1A (carnitine palmitoyltransferase 1A)
- SLC27A1 (solute carrier family 27 member 1)
- LPL (lipoprotein lipase)
- APOA4 (apolipoprotein A4)
- APOA5 (apolipoprotein A5)
- LIPG (lipase G, endothelial type)
- CETP (cholesteryl ester transfer protein)
- MOGAT1 (monoacylglycerol O-acyltransferase 1)
- CPT2 (carnitine palmitoyltransferase 2)
- CPT1B (carnitine palmitoyltransferase 1B)
- CD36 (CD36 molecule (CD36 blood group))
- DGAT2 (diacylglycerol O-acyltransferase 2)
- MOGAT2 (monoacylglycerol O-acyltransferase 2)
- DGAT1 (diacylglycerol O-acyltransferase 1)
- MOGAT3 (monoacylglycerol O-acyltransferase 3)
- LIPE (lipase E, hormone sensitive type)
- LIPF (lipase F, gastric type)
- LIPC (lipase C, hepatic type)
- APOA1 (apolipoprotein A1)
- APOC3 (apolipoprotein C3)
- PNPLA4 (patatin like domain 4, phospholipase and triacylglycerol lipase)
- CEL (carboxyl ester lipase)
- PNLIPRP1 (pancreatic lipase related protein 1)
- APOB (apolipoprotein B)
- PLB1 (phospholipase B1)
- CES1 (carboxylesterase 1)
- PNPLA3 (patatin like domain 3, 1-acylglycerol-3-phosphate O-acyltransferase)
- PNLIP (pancreatic lipase)
- MTTP (microsomal triglyceride transfer protein)
